Gene list: MMP20
Species: Homo sapiens
Database: Harmonizome dataset Pathway Commons Protein-Protein Interactions
Description: matrix metallopeptidase 20. Proteins of the matrix metalloproteinase (MMP) family are involved in the breakdown of extracellular matrix in normal physiological processes, such as embryonic development, reproduction, and tissue remodeling, as well as in disease processes, such as arthritis and metastasis. Most MMP's are secreted as inactive proproteins which are activated when cleaved by extracellular proteinases. The protein encoded by this gene degrades amelogenin, the major protein component of dental enamel matrix, and thus thought to play a role in tooth enamel formation. A mutation in this gene, which alters the normal splice pattern and results in premature termination of the encoded protein, has been associated with amelogenesis imperfecta. This gene is part of a cluster of MMP genes located on chromosome 11q22.3. [provided by RefSeq, Aug 2011] (NCBI Entrez Gene Database, 9313)
Link: http://www.ncbi.nlm.nih.gov/gene/9313
Set type: interacting protein
Association: protein-protein associations from low-throughput or high-throughput protein-protein interaction data
Measurement: association by data aggregation

Genes (8):
COL18A1, COL15A1, LAMB3, CDH3, ACAN, CDH1, LAMA3, LAMC2
